Transcription factor: Hoxd13 (homeobox D13)
Organism: Mus musculus
Source: UniBind robust binding sites
Method: ChIP-seq peaks with a well-placed motif match, within 1000 bases of a transcription start site; from most of the collection's experiments

Genes with a site, most supported first (2114):
Mrpl15, ENSMUSG00000048538, Snhg6, ENSMUSG00000095780, Tram1, ENSMUSG00000089358, Eloc, D030040B21Rik, Crispld1, Gm16070, Tfap2b, ENSMUSG00000089914, Mcm3, Gm28064, Fam135a, Gm37580, Dst, Uggt1, ENSMUSG00000102984, Rfx8, Gm17970, Il18rap, Nck2, Col3a1, ENSMUSG00000105211,
Col5a2, Gm18303, Nabp1, Gm28055, Myo1b, Osgepl1, Gm17234, Gm29016, Gm973, Nop58, Gm11587, Plekhm3, Idh1, Pikfyve, Map2, ENSMUSG00000073656, Gm37061, Gm29112, Fn1, Apol7d, ENSMUSG00000094655, ENSMUSG00000094050, ENSMUSG00000093956, Smarcal1, Ctdsp1,
Vil1, Gm29068, ENSMUSG00000099364, Wdfy1, ENSMUSG00000104497, Gm45908, Usp40, Gm28723, Hes6, ENSMUSG00000101705, Septin2, Hdlbp, Sept2, Farp2, B230216N24Rik, Cdh20, Serpinb13, ENSMUSG00000100457, Clasp1, Nckap5, Mgat5, Zranb3, R3hdm1, Gm38026, Ubxn4,
Gm37954, Nucks1, Nuak2, Gm38308, ENSMUSG00000097113, Gm24086, ENSMUSG00000097448, Gm5833, Dennd1b, Gm37423, Rgs2, Pla2g4a, ENSMUSG00000096851, Dhx9, Glul, Teddm2, Mir8114, Mr1, Tdrd5, ENSMUSG00000103705, Angptl1, Gm28693, Ralgps2, Gm37212, Gm37644,
Prrx1, Mpzl1, Tmco1, Pbx1, Rgs4, Ddr2, Dedd, Gm37097, Alyref2, ENSMUSG00000094668, Pex19, Dusp23, Cox20, ENSMUSG00000086350, Hnrnpu, Kif26b, Lin9, Sde2, Nvl, Cnih4, Gm38359, Enah, Mark1, Eprs1, ENSMUSG00000097261,
5033404E19Rik, Gm37272, Gm37929, Esrrg, 9330162B11Rik, Kcnk2, ENSMUSG00000104507, Ptpn14, Atf3, ENSMUSG00000094131, A730013G03Rik, Sertad4, Cr1l, Akap12, Esr1, Fbxo5, Katna1, Utrn, ENSMUSG00000112102, Gm47760, Nhsl1, Gm48563, Tbpl1, LOC139637970, ENSMUSG00000112397,
Arg1, ENSMUSG00000112758, ENSMUSG00000046463, Marcks, Rev3l, Traf3ip2os1, ENSMUSG00000065870, Snord3a, Cdk19, Wasf1, Cdc40, Mical1, Sesn1, ENSMUSG00000085666, Popdc1, Lin28b, Gm48787, Dcbld1, Gm47607, Asf1a, Gm47917, Man1a, Gm16998, Gja1, Ranbp2,
Gm23223, ENSMUSG00000112592, Gm38063, 1110002J07Rik, Gm26576, Gm31763, Reep3, Jmjd1c, Egr2, Arid5b, Gm35721, Gm17134, Arid3a, Tcf3, Abhd17a, Gm29093, Csnk1g2, Uqcc6, ENSMUSG00000088270, Tcp11l2, Ric8b, Mterf2, Cry1, Hsp90b1, Ttc41,
Igf1, Rmst, Cdk17, Lta4h, Socs2, 5730420D15Rik, Gm47708, Btg1, Dcn, Lum, Dusp6, LOC118567817, Alx1, Gm25342, Acss3, Ppp1r12a, Csrp2, Zdhhc17, Phlda1, Gm47522, Rab3ip, Nup107, Gm37852, Cand1, Gm47024,
Grip1os2, Mir763, Gm15961, Lemd3, D930020B18Rik, Srgap1, Gm36208, Mirlet7i, ENSMUSG00000112237, Slc16a7, R3hdm2, Prim1, Timeless, Cnpy2, Nabp2, Myl6, Rpl41, Rab5b, Gdf11, Znrf3, H2az2, Tns3, Sertad2, Lgalsl, Ehbp1,
Pus10, Pex13, ENSMUSG00000055010, Bcl11a, Ccdc88a, Rps27a, Clhc1, Chac2, Tlx3, Gm12116, Insyn2b, Slit3, Gm12127, Nudcd2, Hmmr, Pttg1, Gm12161, ENSMUSG00000076031, Dppa1, Rack1, Gm25296, Trim41, Gm16170, Zfp62, Hnrnph1,
Zfp2, Jade2, Cdkl3, Pdlim4, G3bp1, ENSMUSG00000084223, Mrpl22, Sh3bp5l, Zfp672, ENSMUSG00000106175, Gid4, Atpaf2, Alkbh5, Ubb, ENSMUSG00000087120, Snord49b, Snord49a, 2410006H16Rik, ENSMUSG00000084020, Gm10428, ENSMUSG00000086674, Gm12289, Arhgef15, Snord118, Gm12306,
Per1, 9130213A22Rik, Cntrob, Trappc1, Chd3, 2810408A11Rik, Neurl4, Slc16a13, Pfn1, Dhx33, Smim48, Ssh2, Nek8, Tlcd1, Rpl23a, ENSMUSG00000065676, ENSMUSG00000084969, ENSMUSG00000086971, ENSMUSG00000064856, Taf15, Wfdc17, Bcas3os1, Med13, Ska2, Prr11,
ENSMUSG00000095969, ENSMUSG00000096205, ENSMUSG00000098943, ENSMUSG00000105025, ENSMUSG00000099291, ENSMUSG00000104856, ENSMUSG00000098925, ENSMUSG00000105115, Spag9, Tob1, Samd14, ENSMUSG00000084856, Hoxb13, Hoxb9, Hoxb8, Hoxb6, Mrpl10, Lrrc46, Kpnb1, Mrpl45, Mllt6, Pip4k2b, Mir8102, Lasp1, B230217C12Rik,
Cdk12, Thra, Cdc6, Krt39, Krt32, Krt35, Stat3, Ramp2, ENSMUSG00000065820, Rdm1, ENSMUSG00000065767, ENSMUSG00000065251, ENSMUSG00000065944, Arl4d, Dhx8, Meox1, Mpp2, Lsm12, Slc25a39, ENSMUSG00000086283, Gjc1, Hexim2, Map3k14, ENSMUSG00000078635, Arf2,
Kansl1, Smarcd2, Polg2, Cep95, Ddx5, Pitpnc1, Axin2, E030025P04Rik, Arsg, Slc16a6, Abca8b, ENSMUSG00000081088, ENSMUSG00000087259, Cpsf4l, Cdc42ep4, ENSMUSG00000085844, Rpl38, Wbp2, Sec14l1, Cyth1, Rbfox3, Cbx2, Ccdc40, Tbc1d16, Rptor,
Cep131, Gm11770, Bahcc1, ENSMUSG00000085501, 2900045O20Rik, ENSMUSG00000112404, Sdc1, ENSMUSG00000096940, Platr19, Mycn, Gm4804, Greb1, Pdia6, Rrm2, Gm48896, Id2, Rsad2, Sox11, Atxn7l1, Twist1, Etv1, Gm17024, Nova1, 1810007C17Rik, Scfd1,
ENSMUSG00000064489, ENSMUSG00000064663, Eapp, ENSMUSG00000096349, Snx6, Baz1a, Gm20403, Nfkbia, Brms1l, Gm47720, Mipol1, Clec14a, Sec23a, Mia2, Rpl17-ps3, Gm15571, Lrr1, Klhdc1, ENSMUSG00000099250, ENSMUSG00000105145, ENSMUSG00000105398, Atl1, Map4k5, Frmd6, ENSMUSG00000113900,
Timm9, 2700049A03Rik, Dact1, Jkamp, L3hypdh, Dhrs7l, Gm26709, Gm48653, Esr2, Mir5135, Sptb, Gm35189, Gm25926, Rad51b, Zfyve26, Zfp36l1, ENSMUSG00000112545, Actn1, Gm47766, Susd6, Gm47941, Gm28370, Pcnx1, Rbm25, Numb,
Mideas, Gm48806, Slirp, ENSMUSG00000079036, Gm18500, Foxn3, Gm48296, Gm48585, Gm36756, ENSMUSG00000113817, Btbd7, Ccdc85c, Yy1, Gm34220, Wdr25, 3110009F21Rik, Gm34785, Sp4, D230030E09Rik, Gm47514, Pitrm1, Gm48445, Gm48455, Inhba, H3c10,
H2bc14, H4c11, H2ac15, H2bc15, ENSMUSG00000105580, H2ac22, ENSMUSG00000106281, Mir1983, ENSMUSG00000105839, ENSMUSG00000104608, H2bc12, H4c9, H2ac11, ENSMUSG00000105433, Abt1, H4c8, Gm11335, H3c8, H3c7, H2bc9, H4c6, H2bc8, H2ac8, H2bc6, ENSMUSG00000080741,
H2bc4, H2ac6, ENSMUSG00000104997, H4c3, H2bc3, H2ac5-ps, H2ac4, H3c2, ENSMUSG00000106203, H4c1, Prl6a1, Sox4, Gm48662, Nqo2, ENSMUSG00000114746, Gm47348, Gm47039, Gm9979, Tfap2a, Gcnt2, Nedd9, Gm26877, Gm48570, Hivep1, Gfod1,
Ranbp9, Gm33630, Gm5083, Gm47781, Gm34084, Dtnbp1, Mylip, Omd, Gm26651, Auh, Msx2, Gm48615, Gm48623, Mxd3, Pcbd2, 1700066J03Rik, Gm48384, Gm48396, Gm35333, Gm48812, Gm47602, Mir3074-1, Mir24-1, Ptch1, Gm30709,
Fam240b, Cntnap3, Ptdss1, Mterf3, Gm8062, Gm8227, Gm48302, Slf1, 2210408I21Rik, Nr2f1, ENSMUSG00000114522, Gm55122, ENSMUSG00000114379, Gm17750, Rasa1, Hapln1, ENSMUSG00000089940, Atg10, Gm29540, Fam151b, Serinc5, Homer1, Jmy, Gm15907, Wdr41,
Zbed3, Poc5, Fam169a, Ankra2, Utp15, Tnpo1, Gm47158, ENSMUSG00000114846, ENSMUSG00000084860, Zswim6, ENSMUSG00000098836, ENSMUSG00000099323, Pde4d, Gm48879, Arl15, Fst, Hmgcs1, Pxk, Gm47743, ENSMUSG00000084722, Nid2, Rtraf, Kat6b, Gm17105, Gm47907,
ENSMUSG00000114288, Il17rd, Wnt5a, ENSMUSG00000097002, Glt8d1, Spcs1, Ankrd28, ENSMUSG00000090459, Gpr15lg, Fermt2, Gm15221, Gmfb, Dlgap5, Gm41148, Gm35360, ENSMUSG00000021846, Otx2, Rpl19-ps3, Osgep, Apex1, Gm22354, Gm8586, Dad1, Abhd4, Haus4,
ENSMUSG00000086420, Dcaf11, ENSMUSG00000053588, Pspc1, Gja3, Il17d, Sap18, Mir3077, Fgf9, ENSMUSG00000114948, Tnfrsf19, Ints6, Wdfy2, Mir8098, Zfp395, Pbk, Ephx2, Dpysl2, Gm5464, Stc1, ENSMUSG00000114833, Gm49131, Tsc22d1, Dnajc15, Kbtbd6,
Gm49045, Klf12, ENSMUSG00000115821, D130079A08Rik, ENSMUSG00000115650, Slitrk5, Gpc6, Dct, 1700044C05Rik, Mbnl2, Tm9sf2, ENSMUSG00000085615, Gm5089, 2610035F20Rik, ENSMUSG00000075465, Selenop, Gm22031, Ttc33, ENSMUSG00000087532, Dab2, Rictor, Lifr, Nadk2, Drosha, 6030458C11Rik,
Gm37815, Cdh12, Gm49216, Osr2, Mir875, Zfp706, Gm26766, Rims2, Gm24751, Angpt1, ENSMUSG00000097805, Atad2, Ntaq1, Fbxo32, Gm15943, ENSMUSG00000115062, ENSMUSG00000097493, Asap1, Ndrg1, ENSMUSG00000091412, Ptk2, Gm49066, Plec, Smpd5, Hgh1,
Rbfox2, Eif3d, Ift27, Gm49694, Gm36738, Triobp, Maff, Atf4, Mrtfa, Slc25a17, Aco2, Phf5a, Cenpm, Gm20324, Mcat, Phf21b, Siral2, Zbed4, Chkb, ENSMUSG00000079242, Gm44502, Abcd2, ENSMUSG00000087737, Twf1, Endou,
Hdac7, Prkag1, Tuba1b, 4930578M01Rik, ENSMUSG00000090500, Dazap2, ENSMUSG00000097093, Smagp, Atg101, Krt87, Sp1, Prr13, Pcbp2, Mir688, Hoxc12, Hotair, ENSMUSG00000098572, ENSMUSG00000098541, Hoxc11, Hoxc6, Hoxc5, Mir615, Hoxc4, Cmarr, D930007P13Rik,
Cbx5, Hnrnpa1, Gm49482, Gtsf1, Ubald1, ENSMUSG00000084475, Gm11172, Prkdc, Mcm4, Ypel1, Sdf2l1, Ranbp1, Trmt2a, Klhl24, Ap2m1, Senp2, Etv5, Eif4a2, St6gal1, BC106179, Masp1, Rtp4, Gm45338, Bcl6, Gm37419,
A230028O05Rik, Gmnc, Uts2b, Gm26569, Gm49756, ENSMUSG00000116581, ENSMUSG00000116946, ENSMUSG00000116793, Tfrc, Mir1947, Itgb5, Slc49a4, Hspbap1, Wdr5b, Gsk3b, Gm15575, B4galt4, Gm37946, Gramd1c, Usf3, Cfap44, Gtpbp8, Gm15640, Myh15, Pcnp,
4930547E14Rik, Hspa13, Gm15555, Mir155hg, ENSMUSG00000088249, Adamts1, Gm49696, Gm49613, Itsn1, Cryzl1, Rcan1, Dop1b, Hlcs, Pigp, Gm31641, Erg, ENSMUSG00000085329, 1600002D24Rik, Hmgn1, ENSMUSG00000117000, Gm9242, Gm21926, T2, Chd1, Rgmb,
Lix1, Gm5232, Lnpep, Ppp2r1a, Gm49761, Zfp760, Zfp820, Zfp946, Srrm2, Elob, Kctd5, Amdhd2, Cacna1h, Jmjd8, Ergic1, Dusp1, Bnip1, Gm26724, ENSMUSG00000002250, Brpf3, ENSMUSG00000117007, Gm26885, Rnf8, ENSMUSG00000098374, ENSMUSG00000117376,
Mdga1, Zfand3, Gm50019, Pde9a, Zfp870, Zfp763, Adamts10, Snord52, Tubb5, Mir1894, ENSMUSG00000117011, Slc25a27, Cyp39a1, F630040K05Rik, Srf, Trerf1, Taf8, Ccnd3, Usp49, Tfeb, Foxp4, Satb1, Rab5a, Chaf1a, Uhrf1,
Khsrp, Tnfsf9, Gm11110, Fbxl17, Ralbp1, Gm49871, ENSMUSG00000117335, Gm49939, Arhgap28, ENSMUSG00000097282, Gm20703, Tgif1, Gm9320, Lpin2, Lbh, ENSMUSG00000090168, Birc6, Ltbp1, Heatr5b, Gpatch11, Srsf7, Ttc39d, C230072F16Rik, Thada, Ppm1b,
1110020A21Rik, ENSMUSG00000100345, Srbd1, Atp6v1e2, Calm2, Nrxn1, Crem, Zfp438, Arhgap12, Colec12, ENSMUSG00000092816, Cables1, Mir1901, ENSMUSG00000097440, Lama3, Gm29200, Osbpl1a, Gm49970, ENSMUSG00000117536, Psma8, Kctd1, Cdh2, Zfp397, Rit2, Nrep,
Gm10549, Pkd2l2, Fam13b, Hspa9, Sting1, Gm50371, Pfdn1, Gm50199, Sra1, Tmco6, Gm10544, Pcdhgc3, Spry4, ENSMUSG00000118257, ENSMUSG00000099488, Yipf5, Tcerg1, Gm5095, Dtwd2, Gm16283, Dmxl1, 9330117O12Rik, Zfp608, Gm4221, Lmnb1,
Marchf3, C330018D20Rik, ENSMUSG00000089095, Csnk1a1, Gm9949, Apcdd1, Txnl1, Wdr7, Nedd4l, ENSMUSG00000114210, ENSMUSG00000117860, Gm50247, Zfp532, Gm50118, Gm50119, Gm50162, Mppe1, Psmg2, Cep76, ENSMUSG00000117889, Tcf4, Poli, Smad4, Smad7, Gm10532,
Ark2c, A330094K24Rik, Slc14a2, Ctdp1, Nfatc1, ENSMUSG00000097181, 4930445N18Rik, ENSMUSG00000118060, ENSMUSG00000118156, ENSMUSG00000118200, Tmx3, Ppp6r3, Pcx, Rbm14, Gm21992, Malat1, Gm37376, Ppp2r5b, Gpr137, Bad, Stip1, Zfta, Atl3, Lgals12, Slc3a2,
Gm25855, Gm25894, ENSMUSG00000108414, Stx5a, Bscl2, Uqcc3, Mta2, ENSMUSG00000114220, Tut1, Fads1, Sdhaf2, Cpsf7, Tmem138, Cyb561a3, Tmem109, Prpf19, Osbp, Tle4, Pcsk5, Ostf1, Nmrk1, Klf9, Tjp2, Smarca2, Rcl1,
Ranbp6, Rpl31-ps20, Pank1, Tnks2, Tm9sf3, Pgam1, BC037704, Cutc, Cox15, Oga, Ldb1, Cuedc2, Arl3, Sfxn2, Wbp1l, Taf5, Neurl1a, Gsto1, ENSMUSG00000092966, Itprip, Add3, Dusp5, Gm50394, Dclre1a, Nhlrc2,
Ablim1, Gm50285, Emx2, Gm13175, ENSMUSG00000086018, ENSMUSG00000095951, Gm13219, Cacnb2, Gm37891, Plxdc2, Skida1, ENSMUSG00000086340, Mllt10, Armc3, Gm13346, ENSMUSG00000065644, Arhgap21, Gm13375, Nrarp, C8g, Fbxw5, Qsox2, Sardhos, Gm25541, Gm13421,
Mrps2, Gm13441, Pomt1, ENSMUSG00000086216, ENSMUSG00000085463, ENSMUSG00000089596, C230014O12Rik, ENSMUSG00000084908, ENSMUSG00000106994, Nr6a1, Qtman, Zeb2, Zeb2os, ENSMUSG00000098566, Gm13479, Mmadhc, Gm13483, Rnd3, Arl6ip6, Prpf40a, Galnt5, Cytip, Baz2b, ENSMUSG00000086603, Marchf7,
Tbr1, Csrnp3, Gm13616, Stk39, Sp5, Atf2, Hoxd13, Hoxd11, Gm28309, Hoxd8, ENSMUSG00000052371, Hoxd3, Hoxd4, Haglr, Gm13652, ENSMUSG00000100303, Neurod1, Pde1a, Med19, Tmx2, Gm28635, Slc43a1, Ssrp1, P2rx3, Ddb2,
Prdm11, Tspan18, 2810002D19Rik, Iftap, Hipk3, Tcp11l1, BB218582, Slc12a6, ENSMUSG00000096764, 3110099E03Rik, Meis2, ENSMUSG00000086462, Bmf, Nusap1, Oip5, Mapkbp1, Serf2, Ctdspl2, Mageb3, Sema6d, Shc4, Fgf7, Tmem87b, Zc3h8, Ckap2l,
Gm14023, Prnp, Prn, Gm36967, Snap25, Mkks, Slx4ip, Gm56450, ENSMUSG00000074763, Otor, Snx5, Mgme1, Gins1, Nanp, Mcts2, Tspyl3, Cbfa2t2, Cpne1, Gm28036, Sack1d, 9130015L21Rik, Emilin3, Srsf6, L3mbtl1, Ube2c,
ENSMUSG00000086453, Mmp9, Zfp334, Zmynd8, Sulf2, Nfatc2, Zfp217, Pmepa1, Pmepa1os, Vapb, Gnas, Edn3, Taf4, 4921531C22Rik, Lsm14b, Tpd52l2, Zfp512b, Pkia, Zbtb10, E2f5, A930001A20Rik, Armc1, ENSMUSG00000082766, Tbl1xr1, Gm37537,
Gm38197, Mynn, Pik3ca, Gm5148, Gm42786, Jade1, ENSMUSG00000103843, D3Ertd751e, Sclt1, Pcdh18, Elf2, 5031434O11Rik, Gm38200, ENSMUSG00000065926, Gm30292, Gm42898, Gm43804, Smad9, Spart, Dclk1, Mab21l1, Wwtr1, Selenot, Med12l, Mbnl1,
Mme, Plch1, Tiparp, 4931440P22Rik, Shox2, Lxn, Iqcj, Iqschfp, Schip1, Ift80, Smc4, Bche, Wdr49, Tmem144, Tdo2, Map9, Trim2, Gm25188, Lrba, Mab21l2, Gm37855, 1700113A16Rik, Cct3, Tsacc, Pmf1,
Khdc4, Gm43714, Hax1, Gm19710, Gatad2b, Ilf2, Tdrkh, ENSMUSG00000097515, Gm42463, Riiad1, Gabpb2, Gm16740, Setdb1, Ensa, Mcl1, Mtmr11, H2bc21, H2ac20, Gm15444, ENSMUSG00000106431, Gm42743, H3c13, Gm20628, H2bc18, Pias3,
Acp6, Gm43465, Vangl1, ENSMUSG00000089916, ENSMUSG00000054379, Olfml3, ENSMUSG00000022187, Gm43329, Rbm15, Csf1, ENSMUSG00000106426, Gm43099, Taf13, Ntng1, Rnpc3, Mir669n, Gm29151, Alg14, Gm42928, Gm42929, Gm42776, Mir760, Bcar3, ENSMUSG00000106562, Ndst4,
Camk2d, Gm42974, Ank2, Elovl6, Mcub, Gm36520, Gm42449, Hadh, Gm42881, Cxxc4, ENSMUSG00000097031, Bdh2, Ube2d3, 4930539J05Rik, Nfkb1, 4933401H06Rik, Ppp3ca, Gm567, Gm4861, ENSMUSG00000105325, 0610031O16Rik, Gm43723, Gm32693, Gm33651, Gm43616,
Gm33758, Gm43445, Gm43447, Selenof, Hs2st1, Adgrl2, ENSMUSG00000105797, Gm43473, Nexn, Rpl29-ps1, Wls, Plag1, Chchd7, Sdcbp, Plekhf2, ENSMUSG00000086103, Gm37985, Slc26a7, Ttpa, Coq3, Casp8ap2, Pnrc1, Akirin2, ENSMUSG00000056412, Vcp,
Tpm2, Glipr2, Zcchc7, Zbtb5, 1700055D18Rik, Stra6l, Alg2, Sec61b, Gm25687, Tmem245, Gm12530, D630039A03Rik, Txn1, Svep1, Ptbp3, ENSMUSG00000046145, ENSMUSG00000095532, Zfp618, Tnc, Gm11217, Gm11228, Gm11266, Frem1, ENSMUSG00000096801, Ccdc171,
Gm26968, Mllt3, Gm12631, Mtap, Elavl2, ENSMUSG00000048747, Usp1, ENSMUSG00000070891, Itgb3bp, Ube2uos, Pde4b, Gm12710, Dab1, Plpp3, Gm12731, Gpx7, Tut4, Txndc12, Btf3l4, Osbpl9, Cdkn2c, Gm12808, Elavl4, Gm12830, Mknk1,
Nsun4, ENSMUSG00000028698, Mast2, Nasp, ENSMUSG00000094405, ENSMUSG00000096280, Rnf220, Hyi, Or13p4, Ppcs, Zmynd12, Ppt1, ENSMUSG00000087307, Thrap3, Gm25323, Sfpq, Phc2, Ak2, Rbbp4, Zbtb8os, Txlna, Serinc2, Epb41, Med18, Wasf2,
Gpr3, ENSMUSG00000083241, Hmgn2, Aunip, Maco1, Clic4, Srrm1, Id3, Ephb2, 1700037C06Rik, Gm13001, Aldh4a1, Rcc2, Kazn, Dhrs3, Rere, Gm13091, Klhl21, Gm9768, A430005L14Rik, Prdm16, Prdm16os, Aurkaip1, ENSMUSG00000106658, ENSMUSG00000105864,
Cdk14, Cldn12, Abcb1a, Crot, ENSMUSG00000099209, Gm37153, Gm42675, Sema3c, Phtf2, Tmem60, Lrrc17, Reln, Srpk2, Tomm7, Slc4a2, Rheb, Prkag2, En2, Rbm33, Selenoi, Emilin1, Slc4a1ap, Supt7l, Gm43312, Maea,
Slbp, ENSMUSG00000106834, ENSMUSG00000106896, Poln, Haus3, Rnf4, Msx1, Gm20052, Slc2a9, Zfp518b, Prom1, ENSMUSG00000072962, Gm42966, Qdpr, ENSMUSG00000106469, Adgra3, Gm42460, Ppargc1a, 8030423F21Rik, 5033403H07Rik, Gm40304, Tbc1d1, Klf3, Tlr6, Tmem156,
ENSMUSG00000087748, Uchl1, Uchl1os, Limch1, Gm43281, Gm43282, Shisa3, ENSMUSG00000106947, ENSMUSG00000085363, Nfxl1, Gm42668, Fryl, Gm15981, Gm15985, Pdgfra, Cracd, ENSMUSG00000103529, Ppat, Adgrl3, Cenpc1, Rufy3, Cxcl10, Shroom3, Septin11, Gm43173,
2010109A12Rik, Ccni, Cnot6l, ENSMUSG00000090146, ENSMUSG00000089809, Gm38413, Vamp9, Hnrnpd, Hnrnpdl, Arhgap24, 1700016H13Rik, Aff1, Hsd17b11, ENSMUSG00000097877, Gm32736, ENSMUSG00000105531, Gm26872, Gm32996, Miat, ENSMUSG00000099010, Myo1h, ENSMUSG00000086302, Gm57857, Pop5, B230112J18Rik,
Gm43782, Tbx3, Gm5563, Gm43068, Naa25, Atp2a2, Kmt5a, Ncor2, Fzd10os, Fzd10, Mmp17, Chchd2l2, Sbds, Tyw1, Gm42442, Auts2, Gtf2ird2, Tbl2, Vgf, Ufsp1, Mir8116, Mospd3, ENSMUSG00000105408, Zkscan1, Zfp68,
Gm42815, Pdgfa, Gm43195, Mad1l1, Sdk1, ENSMUSG00000084934, Tnrc18, Actb, Fscn1, Zkscan5, Gpr12, Pomp, Gm15409, ENSMUSG00000108207, Wdr95, Gm15997, Hsph1, ENSMUSG00000097321, Gm37883, Pon2, Asb4, Gm20617, Sem1, Dlx6os1, ENSMUSG00000098326,
Mios, Thsd7a, Gm26738, ENSMUSG00000106763, Ube2h, 1700095J07Rik, Zc3hc1, Cpa2, Cep41, Chchd3, Akr1b1, Akr1b8, Stmp1, Creb3l2, Tbxas1, Ndufb2, Gm16272, Gm37673, Agk, Gm43874, Rny3, Zfp786, Lrrc61, Igf2bp3, Gm44109,
ENSMUSG00000108145, Hoxa1, Hotairm1, ENSMUSG00000098537, ENSMUSG00000098536, ENSMUSG00000098749, ENSMUSG00000099068, Hoxa2, Hoxaas2, Gm15050, ENSMUSG00000085696, 5730596B20Rik, Gm29430, Hoxa4, Hoxa5, Hoxa3, Gm28308, Hoxa7, Hoxa9, Mir196b, Hoxa10, Hoxa11, ENSMUSG00000086427, ENSMUSG00000098683, ENSMUSG00000099248,
ENSMUSG00000099270, ENSMUSG00000102373, Evx1os, Hibadh, Creb5, ENSMUSG00000108060, Mindy4, Lsm5, Ppm1k, Smarcad1, Gng12, ENSMUSG00000053442, Igkv6-25, Igkv8-18, Eif2ak3, Kdm3a, Usp39, ENSMUSG00000107440, Lrrtm4, Gm20383, Gm15864, Lbx2, Mrpl53, ENSMUSG00000087578, Wbp1,
Gm44287, Gm43890, Vax2, Vax2os, ENSMUSG00000098848, Alms1, C87436, A430078I02Rik, Gm44415, Gm44414, Gm5577, Tpra1, Ccdc174, Gm44712, Prickle2, Gm15737, ENSMUSG00000097462, ENSMUSG00000045095, Tmf1, ENSMUSG00000088699, ENSMUSG00000108076, Gm44436, Itpr1, ENSMUSG00000098674, Lmcd1,
Gm44167, Vgll4, ENSMUSG00000089134, Tmcc1, ENSMUSG00000108038, Gm44124, Phc1, Aicda, Lrrc23, Cdca3, Usp5, Cops7a, ENSMUSG00000030337, Gm10415, ENSMUSG00000081113, Cracr2a, Tspan9, 2310001H17Rik, Gm47861, Etv6, Gpr19, 2810454H06Rik, Lockd, H4c16, Gm43969,
Lmo3, Kcnj8, C2cd5, Gm31108, Tm7sf3, Cnot3, ENSMUSG00000085039, Dnaaf3, Kmt5c, Ssc5d, Zfp524, Fiz1, Gm44973, Zfp28, Bicra, Dact3, 9330104G04Rik, Ccdc61, Fbxo46, Vasp, Polr1g, Zfp61, Zfp428, Irgq, Gm53033,
Cic, Snrpa, Actmap, Itpkc, Akt2, Zfp607a, Plekhg2, Zfp36, Gm44710, Pak4, Samd4b, Hnrnpl, Gm44702, Zfp27, Mir7668, Zfp260, Tbcb, Polr2i, Kctd15, Gm12781, Cep89, Faap24, Zfp536, Etfb, Etfbl,
Zfp175, Akt1s1, Tbc1d17, Mir707, Rcn3, Rps11, Gm29296, Klf13, Nsmce3, Lins1, Ttc23, Pgpep1l, Gm44886, Arrdc4, Gm44690, Gm44946, Rgma, Chaserr, Gm44734, Gm44738, AU020206, Mrps11, Mrpl46, Mir7-2, Ticrr,
Gm44951, Sec11a, Zfp592, Gm44967, Whamm, ENSMUSG00000052779, Gm44916, Stard5, Gm16638, Gm39043, Zfand6, 2610206C17Rik, Crebzf, Gm45159, Gm45161, Pcf11, Gab2, Dgat2, Mir326, Rnf169, Arhgef17, Inppl1, Anapc15, Art5, Rrm1,
Trim12c, Trim3, Lmo1, Zfp143, ENSMUSG00000073867, ENSMUSG00000085945, Sox6, ENSMUSG00000030664, Ccp110, ENSMUSG00000109404, Mosmo, ENSMUSG00000097343, ENSMUSG00000053358, Dctn5, Palb2, Plk1, ENSMUSG00000086942, Tnrc6a, Cd2bp2, Zfp764, Prr14, Fbrs, Bckdk, ENSMUSG00000108504, ENSMUSG00000099232,
Nkx1-2, Eef1akmt2, Gm15718, ENSMUSG00000110282, Edrf1, ENSMUSG00000109598, Igf2, Gm7290, Gm6471, Tspan32os, Tssc4, Pnpla6, Xab2, Pet100, Trappc5, Gm45231, Gm45074, Efnb2, ENSMUSG00000040467, Irs2, Ing1, Ankrd10, Mir7238, Gm45592, ENSMUSG00000092656,
Sox1, Angpt2, Defb11, Gm36879, Vps36, Gpat4, ENSMUSG00000103925, Tcim, Gm45237, Ash2l, Kcnu1, ENSMUSG00000110417, Gm45647, 2310008N11Rik, ENSMUSG00000109603, Brf2, Rnf122, Tti2, Snord13, Pofut3, Dctn6, Leprotl1, Dusp4, Frg1, 2810404M03Rik,
Tlr3, Gm45542, Pdlim3, Lrp2bp, Helt, Stox2, Gm2516, Gm45264, Hand2, Hand2os1, ENSMUSG00000109697, Hdnr, Galnt7, Clcn3, Palld, Spock3, Tma16, Npy1r, Psd3, Homer3, Ell, Rpl18a, Unc13a, Eps15l1, Gm45779,
ENSMUSG00000097882, Slc10a7, Rbmxl1, Zfp827, Gypa, Adgrl1, Gm26887, G430095P16Rik, Nfix, Junb, Gm27207, Sall1, ENSMUSG00000089148, ENSMUSG00000090778, ENSMUSG00000110216, Crnde, Nup93, Herpud1, Gm15890, Arl2bp, Rrad, Phaf1, Smpd3, Vps4a, Gm16208,
Zfhx3, Zfp821, Wdr59, Znrf1, Zfp1, Gm15655, Maf, Cdyl2, Sdr42e1, Zdhhc7, A130014A01Rik, Gse1, Mir7687, 1700016A09Rik, Irf8, Foxc2, Gm37609, Fbxo31, Gm37497, Tarbp1, ENSMUSG00000110498, Nrp1, Mir1903, Itgb1, Cwf19l2,
Casp4, Birc2, Mre11a, Ankrd49, Zfp317, Atg4d, Cdkn2d, Dnm2, Smarca4, Gm47677, Gm47717, Gm37192, Chek1, Slc37a2, Gm48081, Mir100hg, Sc5d, Oaf, ENSMUSG00000111283, Rnf26, Gm26737, Gm49380, H2ax, ENSMUSG00000105072, Gm48853,
Bcl9l, Atp5mg, ENSMUSG00000111082, Gm31816, Gm47198, Alg9, Mir130c, Neil1, Stra6, Islr, Cd276, ENSMUSG00000103486, Neo1, Rplp1, Calml4, Smad6, ENSMUSG00000095738, ENSMUSG00000095892, Pif1, Csnk1g1, Trip4, Snx1, Gm28195, Ice2, Gm7265,
Ccpg1, Pierce2, Wdr72, ENSMUSG00000105435, Hmgcll1, Gm26903, Phip, Gm39384, Elovl4, Ttk, ENSMUSG00000103710, Tbx18, Snhg5, Ctsh, Gm47165, Pcolce2, Gm16127, Tfdp2, Nck1, Stag1, Pccb, Dusp7, Dcaf1, Rbm5, Qars1,
Impdh2, Wdr6, Pfkfb4, Gm38004, Ccdc51, Tma7, Plxnb1, Elp6, Gm42638, Pth1r, Pdcd6ip, Fbxl2, Trim71, Rbms3, Scn11a, Ctnnb1, Ccr2, Ppp2r3d, Slc35a2, Cdk16, Steep1, Firre, Mir503hg, AW822252, Tbl1x,
Fam90a1b, Apoo, Nono, Ogt, Ercc6l, Cited1, Gm14858, 5530601H04Rik, Gm5127, Gpr174, Mir361, Armcx4, B230119M05Rik, Kdm5c
